Gene set: JHOS-4
Species: Homo sapiens
Database: Enrichr library DepMap CRISPR GeneDependency CellLines 2023
Set type: genes whose CRISPR knockout reduces the fitness of a cancer cell line
Resource: https://depmap.org/

Genes (355):
AARS2 ADAT3 ADSS2 AGAP9 AHNAK ALX3 AMY2A APEX2 API5 ARF6 ARHGAP11A ARHGAP29 ARHGEF7 ARID2 ARMC5 ASF1A ATP2C1 ATP5ME ATP5MG ATP6V0A1 ATXN7L3 AVPR1A BAP1 BCAR3 BCS1L
BET1 BLTP2 BRCA2 BRPF1 BSG BTAF1 C1QBP C9orf78 CA5A CAD CAMLG CARS2 CASC3 CCDC12 CCDC74B CCDC93 CCP110 CDC42SE1 CDCA3 CELF1 CEP43 CHCHD5 CHTF8 CIP2A CIT
CKS2 CLCC1 CNN2 CNOT2 COASY COG4 COX6B1 CRYGD CTBP2 CTDNEP1 CWC25 CXADR CXCL2 DDA1 DDX28 DHX35 DLD DLST DNLZ DOT1L DPH1 DPY30 DROSHA DSCC1 E2F1
EAF1 EARS2 EEF1A1 EEFSEC EFR3A EIF1AY EIF5AL1 ELAVL1 ELOF1 EMC1 EMC4 ENO1 EPOP ERBB2 ETAA1 FAAP100 FAAP24 FANCA FANCC FANCE FANCF FANCG FANCI FANCL FANCM
FBLIM1 FCGR1A FDFT1 FERMT2 FIS1 FKBP1A FLII FOSL1 FUBP1 FUS FZR1 GADD45GIP1 GAGE12H GATAD2A GET1 GJA3 GLRX5 GMNN GOLGA6L6 GOLGA8M GOLGA8R GPI GTF3C6 H3-4 HAPSTR1
HDGFL2 HELQ HEXIM1 HK2 HNRNPA1 HSD17B10 HSF1 HSP90AB1 HUS1 IBA57 ICE2 IDH3A IGSF3 ILK IMPDH2 INTS10 INTS13 INTS14 INTS15 INTS4 IPPK ITGAV ITPK1 KATNB1 KCND3
KDM5C KDM8 KIDINS220 KIF14 KRT31 KRT33A KRT8 KRTAP5-3 LCE1F LCE2C LCMT1 LEMD2 LENG8 LIAS LIG1 LMO4 LRRC37A2 LSM12 MAD1L1 MALL MAP1LC3B MAPRE1 MATR3 MEAF6 MECOM
MED10 METTL17 MIIP MLX MMGT1 MON2 MPI MRPL15 MRPL16 MRPL18 MRPL24 MRPS17 MTRF1L MXRA7 MYBL2 NACA2 NAMPT NASP NCKAP1 NCOA4 NDUFB1 NDUFB4 NFATC2IP NME2 NMNAT1
NSMCE1 NSMCE2 NSRP1 NSUN4 NUP42 NUP58 NUTM2A NXT1 OR1E2 OR4C46 OTUD5 PALB2 PARD6B PARP1 PARS2 PAX8 PCM1 PCNP PDCL PDCL3 PGM3 PI4KB PIK3R4 PITRM1 PMM2
PNISR POC1A POLE3 POLQ POLR2M POLR3D PPCDC PPCS PPIH PPP1R1A PRAMEF18 PRCC PRDX1 PRKRIP1 PRRC2A PSMF1 PSMG1 PSTK PTBP1 PTK2 RAB10 RABIF RABL2A RAD18 RAD51B
RANBP1 RAPGEF1 RBM18 REV1 REV3L RFWD3 RHNO1 RMI2 RNF168 RNF40 RPIA RPL13A RPL15 RPL21 RPL23A RPL35A RPL36A RPL6 RPL7L1 RPRD1B RPRD2 RPS10 RPS2 RPSA RRN3
SAP130 SDHA SDHAF1 SDHB SEPHS2 SEPSECS SEPTIN2 SIGLEC11 SLC16A1 SLC25A28 SLC2A1 SMG1 SMIM3 SNRNP48 SNRPA SNRPD3 SPECC1L SPRR1B SPTLC2 SPTSSA SRRM2 SSBP3 SSX5 STAMBP STARD7
STRIP1 SUPT3H SUPT7L SUZ12 TADA2A TAF6L TAFAZZIN TEDC1 TEDC2 TEFM THRAP3 TLN1 TM9SF3 TMEM11 TMEM165 TMEM242 TMEM41B TMSB10 TNPO1 TOR2A TRAF2 TRIM28 TRIR TRNAU1AP TSC1
TSC2 TSPYL5 TUBD1 TUBE1 UBC UBE2S UBE2T UBR5 UMPS UQCR11 USP1 USP18 UXS1 VCL VEZT VPS52 VPS53 VTI1B WDR26 WDR36 WDR48 WDR70 WDR73 XPR1 XRCC1
XRCC2 YAP1 YWHAZ ZIC2 ZNF143
